# Spinal Cord

Organism: Homo sapiens
Source: miEAA, miRWalk Organs mature

microRNAs (2):
- hsa-miR-128-3p
- hsa-miR-124-3p
